Regulon: RRTF1 binding targets
Species: Arabidopsis thaliana
Database: Plant Cistrome DAP-seq (O'Malley et al. 2016)
Family: AP2EREBP
Product: redox responsive transcription factor 1
GEO sample: GSM1925131
Assay: DAP-seq on PCR-amplified, unmethylated leaf genomic DNA
Peaks: 3467
Target rule: peak summit from 1,000 bp upstream to 200 bp downstream of the gene start

Genes with a peak near their start (1264):
CYP71B21, MPK17, AT5G14105, CKS, AT5G16375, HAP2, RTFL15, AT5G28821, AT5G17560, AT5G41940, AT4G15240, AT2G17650, AT1G72020, GATA3, AT3G57570, AT1G80960, AT5G06810, AT2G13422, AT5G15500, AT5G22140, AT1G36980, AT1G72790, AT1G04320, ACX2, MAC5A,
GPT, AT4G11655, AT3G13500, AT5G16286, TOM7-2, PTP1, AT2G28600, AT1G55030, AT3G56120, AT1G50510, BGLU19, AT1G60380, AT5G27370, AT1G19020, AT5G19110, AT2G28460, AT5G02280, AT2G36670, AT1G74929, PUP9, AT3G05540, HKL3, XND1, AT3G61829, AT2G38430,
AT1G10320, AT1G14780, AT3G07910, AT1G75650, AT2G29810, AT1G28720, AT1G80620, AT4G01575, PSKR2, MYB5, BBX10, ATPC2, AT4G19900, AT1G29950, AT5G46020, AT3G61790, AMT1;3, AT3G15055, AT4G39672, AT4G14730, AT1G72270, AT1G04590, AT5G02090, CXIP4, HIT1,
AT3G47670, GAUT3, AT2G41810, PDX2, AT5G05190, AT4G02000, LST8-1, AT2G33006, AT5G01595, AT1G71850, AT3G19630, AT3G10030, AT3G15180, AT5G59770, AT1G36060, AT4G15885, LBD4, AT2G44730, AT1G15385, NdhT, PUM14, NTMC2T5.1, AT4G10030, AT3G15780, AT5G07650,
AT2G04790, LEW3, AT4G23530, AT5G24350, AT1G53080, ARO4, LSU3, MGT4, PLA-I{beta]2, AT2G21237, MIR419, APEM9, AT1G68238, AT5G59060, emb1796, AT5G51900, MRPL11, AT1G21770, AT3G27540, PTAC9, ABCB3, PRF3, FKBP15-2, AT5G15060, AT2G42670,
Hop2, AT5G49560, HHP3, AT4G12050, NEK3, AT1G19710, AT3G18190, J20, AT3G58610, TAR1, AT4G38670, AT1G73550, AT3G61827, AT5G56260, AT1G68200, AT1G78400, SELT, TCH3, AT5G57510, PDF1A, AT1G29740, AT1G53010, UMAMIT9, NUDT18, AT1G55930,
AT3G14670, AT1G15230, ERF11, MIR447a, AT1G47900, IMPL1, CAK4, DYW1, CLE40, AT2G25560, CSLB01, AT5G03560, AT4G15242, PK1, AtCDC48C, WOX14, HB-1, ACR11, UBC20, AT3G53600, AT4G30630, ABCG31, AT3G28200, SDH2-2, PME38,
UDG4, UBC37, AT3G05545, AT1G62730, UMAMIT43-psi, AT2G46300, AT3G41768, AT3G42860, AT2G03250, AT1G51405, AT3G48810, AT5G17660, AT1G77570, AT5G04000, ADK1, AT4G38825, PPa3, AT3G04660, MIR166c, AT3G56870, AT1G76720, AT5G49435, AGT2, AT1G62863, RAB18,
LTP, AT2G23540, TAF15b, AT5G05370, MIR864, AT2G41640, AT4G13820, AT3G27120, UBC28, DEL1, AT3G61680, NAS1, AT5G01175, STT3A, AT1G01570, AT3G46080, AT4G36808, AT2G25800, ATSMC2, AT5G50915, PRMT3, AT3G56050, AT2G39690, AT1G02330, DAA1,
PDAT, AT1G79915, FTRA1, FOLT1, AT2G46290, AT3G50590, AT1G15015, AT5G54540, AT1G80325, COX17, MAPKKK7, AT1G65080, AT3G04525, BBX16, SUVH3, AT5G22150, MIR777, AT2G40050, Cand7, AT1G30800, AT5G46430, AT5G26262, AT4G01328, AT4G27350, HTB9,
AT2G45315, AT5G11620, AT3G58600, ZAT7, AT4G18815, SK13, AT1G19470, ERF13, CCS, TCTP, AT5G14011, AT4G32785, CBSX4, HDG3, HS1, ATSERAT3;1, AT3G02650, AT2G46250, AT1G30845, DOG1, AT4G05090, AT3G06770, NAGS2, AT5G64640, AT3G11760,
ORC6, SK21, ASP1, BRCC36A, AT5G63085, AT3G54940, NDB3, AT5G57890, AT5G21960, AT5G35375, AT3G44830, OGG1, AT1G01920, AT5G01910, AT3G59890, AT1G16445, FRI, AT3G06142, CAX2, AT3G47030, AT2G40020, AGP15, DEG15, AT5G60840, AT1G51580,
AT1G79020, AT4G22350, AT1G29250, APC8, AT2G41120, AT3G15534, AT4G01040, AT5G61660, STN8, NF-YC5, PrfB3, AT5G23250, FRL2, AT2G35460, UBP17, AT5G35370, U3B, AT2G01021, AT2G41130, KRP6, AT5G64730, AT1G03810, AT4G13630, PYL13, DHNAT2,
CYP709B2, AT4G36750, AT2G21130, ARF19, EMB2219, AT5G49430, AT1G76250, AT1G31840, VPS35C, AT2G16586, AAE5, AT3G60200, AT2G02061, BGLU46, AT5G10340, AT3G01400, AT1G27590, AT1G15450, AT2G01610, AT5G61412, AT1G19210, AT1G51805, AT3G09440, XDH2, GRIK2,
AT1G20370, AT5G08780, AT5G10625, AT1G20515, OVA9, AT3G41979, AT4G38780, AT3G02760, SIGF, GLR1.4, CLE41, HLS1, AT5G06280, RPS28, AT1G67700, AT4G15820, AT1G49100, AT1G28540, AT2G44255, AT1G65230, AT5G63500, CSR1, MIF3, AT1G59710, AT5G48240,
PGGT-I, XIF, AT5G11970, AT1G23390, AT1G65280, AT3G30235, AT4G31980, AT5G32470, AT2G47850, AT5G54030, PP2A-2, AT2G23672, AT5G18180, AT5G27390, GSL1, AT4G33467, AT1G25360, AT1G02110, AT3G18310, AT1G77420, AT5G67020, AT3G13840, AT4G20770, AT5G50860, AT2G19630,
AT4G22720, KDTA, AT1G19025, SMT1, ESE1, AT4G09649, AT4G39570, AT1G03910, AT3G04650, AT5G14720, AT5G49138, NAP7, AT2G28990, AT2G44660, AT3G32896, AT3G43432, AT3G61825, AT3G61560, AT2G33550, LCR50, NUDX25, PCFS4, TIM, CKA2, AT1G32520,
AT5G53080, AT4G04925, AT4G13590, HSF1, AT1G78910, AT1G49980, PAP23, AT3G19520, AT4G01410, AHG1, AT3G06570, AT1G78990, SHW1, MBD11, AT3G19480, AT5G40660, AT5G61490, XRN2, AT1G54680, AT3G59630, AT2G34170, AT2G02570, RABA1g, AT2G16240, BSK1,
HA2, AT5G25990, CIPK18, MKK5, AT1G63810, AT1G75890, AT1G68568, NRT1.1, AT2G17350, AT3G48237, AT5G25570, AT4G14240, ERS2, OHP, AT4G30150, AT1G80060, AT1G77550, RALFL25, LOH1, TRFL7, AT3G01620, AT3G60410, AT5G27990, AT4G31810, LHT7,
AT1G56180, AT5G37667, AT4G07675, MAP1D, SKOR, AT3G01850, AT3G20300, ZFP5, AT5G03345, AT4G24320, AT3G26990, TIF3B1, FAS2, AT5G16890, AT1G01810, AT1G50720, GLDP2, AT5G47930, RLP34, AT1G74060, TPS11, HK5, AT5G04160, AT3G48240, CRD1,
AT3G05937, AT1G72030, AT3G18230, NAC032, NPC1, AT3G32905, E1 ALPHA, AT5G18525, AT5G64541, AT2G30320, QWRF9, AT4G33560, AT1G04445, AT4G08867, AT3G26130, AT1G64120, NTH2, AT1G79520, AT4G38090, AT5G24155, AT2G40010, AT5G27400, ASHR2, EXP3, AT1G72855,
PLIM2c, ARF1, AT4G21065, ERF71, PIF3, AlaAT1, ROC5, AT4G12060, PREP1, AT5G60260, AT4G38781, AT5G23920, MAPKKK18, PER1, AT5G64320, ISPF, AT2G16230, AT1G34580, AT5G38370, AT5G11840, AT4G12240, AT1G67785, AT3G42660, AT1G18990, AT5G66564,
AT4G07786, AT5G38980, AT4G14226, AT1G05780, AT5G14360, AT3G42786, MTM2, AT5G46380, NDPK2, WRKY26, GEA6, AT3G10530, AT5G62370, AT3G07522, AT3G58140, TERT, IQD27, TOC64-III, AT2G13440, AT1G30880, AT1G34150, RS31a, AT2G35050, PP2-B10, AT1G29952,
ADL6, STH, AT5G58480, SKIP4, AT3G21215, AT3G57220, AT5G19930, GUN5, OLEO1, AT5G46730, AT3G54510, HRD, AT2G34740, NBP35, IMD3, AT3G11460, AT4G19150, AT4G18460, AT2G44630, ABO5, BARD1, FBA4, AT5G61180, AT1G21990, AT3G55680,
RAD23C, AT3G27330, ATG8G, AT1G04425, AT1G11930, LARP6c, AT1G23590, AT4G39240, AT1G74240, AT3G55780, AT1G78995, AT2G34585, AT1G15970, AT2G08986, AT1G72530, UMAMIT4, AT3G01860, AT5G60820, AT3G44704, NCED3, CAD5, NPGR1, AT1G58060, AT5G67170, AT1G75335,
NRPD2A, AT5G10060, AT1G68710, AT3G51560, AT5G48590, AT4G15810, RLP45, TIM9, AT1G29951, AT2G19180, AT1G74330, AT4G33355, AT4G35725, AT3G11160, AT1G27880, AT5G41980, KRP2, ROD1, AT5G28750, AT4G14230, AT4G31010, AT4G21580, AT5G66840, PRA1.B1, IAA6,
AT1G29357, AT5G16235, AT3G59640, AT1G35880, ATL63, AT3G62710, AT1G67360, AT3G25011, AT2G35410, PSAD-2, CAT5, ZPR3, AT1G15240, AT3G48800, AT3G05570, AT2G47250, AT2G21700, HA5, AT3G10680, AT3G01472, AT1G64130, IAR4, SOS5, GSTU13, EIL3,
AT4G35510, AT4G18810, AT3G03150, AT5G41750, AT1G01453, TMN7, WRKY60, RTM2, PRS3, AT5G05510, UNE18, AT5G64540, AT2G06562, AT5G07090, TBL37, PAP9, PHB4, AT3G24510, AT1G70650, AT3G08640, RS2Z32, AT1G31835, AT1G57690, AT4G16748, AT5G44540,
AT4G06490, AT3G45310, AT1G06030, MGP3, AT1G32570, THM1, AT1G48750, AT4G39930, AT5G63690, AT5G40645, AT3G60490, AT3G02530, AT5G40970, SYN1, EMB2654, AT5G27410, AT2G42080, AT3G52730, AT3G61240, AT1G10020, AT1G08800, AT4G10950, RIN1, AT1G68580, AT5G14450,
PWP2, AT4G22320, AT1G27135, NPX1, PIN1, AT3G17720, AT1G62790, SYNC3, AT5G17630, ORA47, ABCG8, AT1G80720, ABCG43, ATCHX5, AT1G80470, NTRA, NTRB, AT3G47675, AT5G51380, AT5G60548, AUG7, AT5G47690, PYL7, WIP3, NFU4,
AT5G16285, HVA22K, AT5G58110, AT3G14172, AT2G36026, AT1G30890, UCP3, AT1G52780, AT2G32415, AT4G17760, AT2G46930, GAMMA CAL1, PUP10, PIN1AT, AT2G38330, AT2G46308, AT3G06665, NUDT21, AT1G75000, AT3G03790, NOXY2, BPS2, AT2G21690, AT2G23680, AT1G15810,
AT3G55600, GGPS6, AT4G39870, PGP1, AT4G16915, AT2G25760, AT1G17640, AT1G63980, AT2G32600, ATS2, PNC1, ASA2, AT3G08870, AT3G55485, MAA3, AT1G56140, AT3G07250, AFH14, XIA, AT1G32172, RABH1a, AT3G52765, KAT3, AT5G20740, AT4G18465,
AT3G58676, AT1G27008, AT5G38212, DHDPS1, PSB27, AT3G62620, AT1G80140, AVA-P4, AT3G52105, CIL, AT3G61670, AT4G09810, AT3G15260, AT1G11640, LSU1, AT5G25800, AT5G65570, AT3G02420, AT5G23830, AT2G16365, AT4G28990, PERK14, AT4G39700, AT2G46915, AT5G08230,
AT4G24231, AT2G16200, AT5G05750, AT3G61010, AT1G42480, AT5G49555, AT5G19570, AT1G14470, AT5G40670, AT4G17540, AT1G32420, AT1G51990, ANT1, AT2G34580, MTR4, P5CS1, AT1G48870, AT3G62870, PRF5, AT4G18400, AT4G09630, DREB2B, TRM25, AT1G47497, ATPQ,
AT2G44640, AT5G12010, TET13, GSA2, AT1G15710, AT3G52260, AT2G35450, AT2G24320, UMAMIT35, ABA1, TH1, DOR, ERL2, AT5G53850, AT5G22870, AT5G03090, AT3G27290, Tic20-II, AT5G40847, AT5G39020, AT1G04930, CYP71B9, IPK2a, AT2G04230, AT1G04945,
AT3G02120, AT2G44130, EDA8, AT5G62200, AT3G57210, AT3G59068, AT3G10986, BIM2, AT1G48120, AT2G41225, AT1G55890, AT2G14878, AT1G26100, AT5G14440, AT2G11778, AT5G51560, AT4G34910, PS1, WTF1, ARF18, AT1G70020, AT4G02370, AT2G01010, GG1, ENODL17,
AT2G47530, AT3G12260, AT5G08720, AT1G11630, PIPK11, AT1G28570, AT2G02370, AT2G04090, CRY3, AT3G03890, XTH12, AT5G03930, AT1G13390, ICK1, WPP1, UBC25, AT2G31018, AT3G59300, AT1G27580, Tic20-I, RPE, RAP2.9, KT5, AT3G55690, AT5G47090,
OCT3, PTAC3, VMA10, TIP3;1, AT3G41762, AT3G26580, PAD3, AT3G20460, AT5G15510, AT5G46390, ACBP3, ATGSTF13, AT4G27530, AT5G04885, AT5G17070, CPK16, AT1G27990, FNR2, BPG2, AT5G21020, AT5G54870, AT5G65445, TRM10, AT2G45460, APK2A,
AT3G53630, HEMC, AT1G23300, AT4G13710, WRKY24, ORP1A, COR413-PM2, AT4G24100, MBF1A, AT1G67792, CYP38, GLY1, AT1G52750, MBD12, AT2G44930, PIFI, AT5G04050, FAD5, AT2G38240, AT5G11310, COAD, AKN2, AT2G39640, NAP12, AT1G42430,
ATH9, AT1G57720, AT4G26870, AT3G49820, TET12, EXO84B, AT5G34869, AT3G25150, AT4G29770, AT3G41761, AT2G41760, AT5G66567, AT2G34990, AT3G15920, PP2CG1, AT5G22340, AT3G09550, AT5G57410, AT2G35075, AT1G23037, AT2G16710, PGM, AT3G50270, AT4G20006, AT2G47870,
PCR1, CLE17, AT1G11540, ACD11, AT5G53800, RSW10, AT5G27650, AT5G57535, NTM1, AT5G40720, AT3G60180, AT1G45110, AT4G38092, AT3G27340, AT1G78230, AT1G18830, OWL1, AT5G20370, AT3G47890, AT4G09731, GlcNAc1pUT1, AT3G49490, AT2G47844, AT5G09390, AT5G24570,
AT3G25580, IQD5, ERF10, AT5G66562, GCH, PRA1.E, AT2G35920, NTT, AT3G24860, IMD2, SCO1, AGO1, AT4G26310, ATZW10, PP2-A15, SPDS2, ALDH10A9, DRS1, AT3G62950, NDL1, AT5G17670, AT1G03570, GPAT6, AT2G03110, AT2G20210,
PEX5, AT3G58630, AT5G06043, emb2735, ABCG4, AT3G45880, AT1G75640, AT2G42720, TRN2, XXT4, AT3G03456, AT5G38990, AT3G11450, IMD1, AT1G17520, AT3G08880, AT5G63620, AT1G20310, AT5G03460, AT4G39590, AT5G11230, AT2G33010, MURE, AT2G01740, AT2G17360,
AT2G34970, ALKBH2, AT5G19370, AT5G15070, AT3G55920, AT3G55720, AT3G52470, CIPK7, AT5G55460, AT5G62080, AT4G26860, AT3G04270, AT2G39280, AT2G03130, OTP43, AT2G34530, AT3G60480, AT5G61495, TAF11b, AT3G08630, CPK5, IPP2, AT5G10130, CKB1, EC1.5,
AT1G29660, AT3G26700, UGT71C5, AT5G04047, AT2G40450, AT2G04235, QRT1, HEN2, PRMT10, Phox4, AT5G05520, emb2737, AT3G50790, AT1G11220, AT1G65070, ATPUP13, VAT1, AT5G66420, AT4G01400, YLS8, LCBK2, AT3G29300, AT3G13030, XT1, AT1G18680,
AT5G05480, B73, AT2G48080, ACI1, AT3G57740, ENODL2, TAF4B, AT1G19650, AT5G59070, NHO1, ABIL1, E2F3, 2-Cys Prx B, AT2G01023, AT4G11745, AT3G51570, AT1G18090, AT3G57730, RAB1C, AT1G55880, AT2G33180, PME2, DAU2, AT4G24175, OTC,
SUS2, AT1G10330, AT2G07687, AT1G06900, AT5G14900, LACS6, NET3A, AT5G65180, AT1G55090, TMM, AT3G25060, AT5G49370, AT1G16650, AT5G62650, AT5G51920, AT5G65120, RPSAb, PHOS32, AT2G31100, FLA17, PLP3b, AT5G04170, AT4G03950, AT5G02570, FBH2,
AT2G41905, HDT4, AT5G55610, GCL2, AT3G02430, ENODL19, AT2G22530, ABCB12, PP2-B1, AT5G43245, CCD7, FBS4, IREG2, AT4G13720, AT1G57770, AT2G31920, ADS1, AT5G67411, CLUB, TET2, AT2G01220, AT1G19490, AT3G28950, AT3G59830, PnsB1,
AT5G63080, AT2G33847, EIF3G1, AT2G20360, ALDH3I1, GATA15, AT1G01910, FH4, AT5G09560, AT3G12830, AT4G29250, AT5G09380, CMT2, CalS7, HMA5, RPT6A, HKL1, AT3G25013, AT5G02960, ABCB28, AT3G23940, AT1G07476, sks5, AT3G09585, OTP87,
AT5G66558, AT4G35730, AT2G01020, AT5G65560, AT1G77280, AT5G04420, AT1G51370, AT1G70380, AT3G52520, AT5G16860, PEX19-2, AT3G28330, EPS1, TOM3, AT5G67430, SQE3, SFC, BRCA2(IV), PRF1, PIP1;5, AT3G03341, PP2-A1, AT1G73110, AT5G19940, AT1G03687,
AT4G15890, FUT12, SKS2, AT1G69000, AT1G44414, AT3G15930, AT1G76200, AT4G16900, AT1G06840, SIB1, GTE8, AT2G33793, PSAT1, CCR1
